Superior_cervical_ganglion (part 1 of 2)
Homo sapiens, Enrichr library Jensen TISSUES

Set type: genes or proteins expressed in a tissue or cell type
Resource: http://tissues.jensenlab.org/

Genes (4740):
61E3, A-575C2, A1CF, A2M, A6NFM0, AACS, AADAT, AAMDC, AARS1, AARS2, AASDHPPT, ABAT, ABCA13, ABCA5, ABCA6, ABCA8, ABCB9, ABCC1, ABCE1, ABHD11, ABHD14B, ABHD17A, ABHD18, ABHD3, ABI1,
ABI3BP, ABITRAM, ABLIM1, ABRACL, ABRAXAS1, ABTB1, AC115618, ACAA1, ACAA2, ACACA, ACADS, ACADSB, ACADVL, ACAP1, ACAP2, ACAT1, ACAT2, ACIN1, ACKR3, ACLY, ACOT8, ACP1, ACSBG1, ACSL5, ACTA2,
ACTL8, ACTN1, ACTR10, ACTR1A, ACTR1B, ACTR2, ACVR1B, ACVR2A, ACYP2, ADAM12, ADAM32, ADAM9, ADAMTS1, ADAMTS15, ADAMTS18, ADAMTS19, ADAMTS3, ADAMTS6, ADAMTSL3, ADAMTSL4, ADAR, ADCK2, ADCY3, ADCY4, ADCY5,
ADD1, ADD3, ADGRG1, ADGRL1, ADH4, ADH5, ADI1, ADIPOR1, ADIPOR2, ADIRF, ADK, ADM, ADNP, ADO, ADPGK, ADRA2C, ADRM1, ADSL, AEBP1, AEBP2, AFAP1, AFF3, AFF4, AFG2A, AFTPH,
AGAP3, AGBL3, AGL, AGPAT1, AGPAT3, AGR3, AGT, AGXT2, AHCTF1, AHCYL1, AHI1, AHNAK, AHR, AHSA1, AHSA2P, AIG1, AIMP1, AIP, AIRIM, AK2, AK5, AK7, AKAP11, AKAP12, AKAP13,
AKAP17A, AKAP8, AKAP8L, AKIP1, AKIRIN1, AKIRIN2, AKR1B1, AKR1E2, AKT1, AKT3, AKTIP, ALAD, ALCAM, ALDH18A1, ALDH1A1, ALDH2, ALDH3A2, ALDH4A1, ALDH6A1, ALDH7A1, ALDH9A1, ALDOB, ALDOC, ALG13, ALG5,
ALK, ALKBH1, ALKBH4, ALS2CL, AMD1, AMIGO2, AMMECR1, AMN, AMPD2, AMT, AMY2A, AMY2B, AMZ2, ANAPC1, ANAPC11, ANAPC13, ANAPC15, ANAPC7, ANGEL1, ANKAR, ANKHD1, ANKRA2, ANKRD10, ANKRD13C, ANKRD16,
ANKRD17, ANKRD2, ANKRD20A1, ANKRD24, ANKRD30B, ANKRD31, ANKRD35, ANKRD36BP1, ANKRD36C, ANKRD42, ANKS1A, ANO8, ANP32A, ANP32B, ANP32E, ANPEP, ANXA1, ANXA11, ANXA4, ANXA5, ANXA6, ANXA7, AOC3, AP1AR, AP1B1,
AP1S3, AP2A1, AP2B1, AP3B1, AP3S1, AP5S1, APBA2, APBB1, APC2, APEH, APEX1, APLP2, APMAP, APOBEC3B, APOBEC3G, APOC2, APOD, APOL1, APOL2, APOL3, APOO, APOOL, APP, APPBP2, AQP6,
ARB2A, ARCN1, ARF3, ARF4, ARF5, ARFGAP1, ARFGAP3, ARFGEF1, ARFGEF2, ARFGEF3, ARFIP2, ARFRP1, ARGLU1, ARHGAP1, ARHGAP10, ARHGAP17, ARHGAP18, ARHGAP21, ARHGAP22, ARHGAP26, ARHGAP35, ARHGAP4, ARHGAP42, ARHGAP44, ARHGAP45,
ARHGDIA, ARHGEF1, ARHGEF10, ARHGEF10L, ARHGEF12, ARHGEF17, ARHGEF2, ARHGEF25, ARHGEF6, ARID5B, ARK2C, ARK2N, ARL1, ARL13A, ARL3, ARL4D, ARL5A, ARL6IP1, ARL6IP4, ARL6IP5, ARMC5, ARMCX1, ARMCX3, ARMCX6, ARMH3,
ARNT2, ARPC1A, ARPC2, ARPC3, ARPC4, ARPC5, ARPIN, ARPP19, ARRDC1, ARSG, ARSK, ARTN, ARV1, ARVCF, AS3MT, ASAH1, ASAP1, ASAP2, ASAP3, ASB8, ASB9, ASCL1, ASH2L, ASIC4, ASL,
ASMTL, ASNS, ASPH, ASPHD1, ASS1, ASXL2, ATAT1, ATF3, ATF4, ATF5, ATF7IP2, ATG12, ATG13, ATG2A, ATG3, ATG4D, ATG9A, ATM, ATOH8, ATOSA, ATOSB, ATOX1, ATP10B, ATP11B, ATP13A3,
ATP13A4, ATP1A1-AS1, ATP1A2, ATP1B3, ATP2B1, ATP2B4, ATP5F1A, ATP5F1B, ATP5F1C, ATP5F1D, ATP5F1E, ATP5MC2, ATP5MC3, ATP5MF, ATP5MG, ATP5MJ, ATP5MK, ATP5PB, ATP5PD, ATP5PF, ATP5PO, ATP6AP1, ATP6AP2, ATP6V0C, ATP6V0E1,
ATP6V1A, ATP6V1B2, ATP6V1F, ATP7A, ATP8A1, ATP8A2, ATP8B4, ATP9A, ATPAF1, ATRNL1, ATXN10, ATXN2L, ATXN7, AUP1, AVPI1, AWAT1, AZGP1, AZI2, AZIN1, B1B108, B1H0U8, B2M, B3GLCT, B3GNT1, B3GNT4,
B4GALT1, B4GALT4, BACE1, BAG1, BAG3, BAG6, BAHD1, BAIAP2, BAP1, BASP1, BAZ1B, BAZ2A, BBC3, BBLN, BBOF1, BBS1, BBS2, BBX, BCAR3, BCAS1, BCAS2, BCAT2, BCKDHB, BCL11A, BCL2,
BCL2L13, BCL7C, BCLAF1, BCOR, BCORL1, BCR, BECN1, BEND5, BEX1, BEX3, BEX4, BHLHE40, BICRA, BIN1, BIRC2, BIRC6, BIVM, BLOC1S1, BLOC1S6, BLTP1, BLTP2, BLTP3B, BLZF1, BMAL1, BMI1,
BMP1, BMP2K, BMP6, BMP7, BNC2, BNIP2, BNIP3L, BOK, BORA, BORCS6, BPHL, BRAF, BRCA1, BRD2, BRD3, BRD4, BRD9, BRMS1, BRMS1L, BROX, BRWD3, BSDC1, BSPRY, BTAF1, BTBD1,
BTBD16, BTBD2, BTBD6, BTBD7, BTD, BTF3L4, BTG1, BTG2, BTN2A2, BTN3A1, BTN3A3, BTNL3, BUB3, BUD31, BZW1, BZW2, C11ORF48, C11orf58, C12orf76, C14orf39, C15orf61, C16orf78, C17orf75, C19orf53, C1D,
C1GALT1, C1GALT1C1, C1orf122, C1orf174, C1orf198, C1orf35, C1orf52, C1orf56, C1orf87, C1QB, C1QL1, C1QTNF6, C1RL, C1S, C2CD2L, C2CD3, C2orf69, C3orf18, C5AR1, C5orf15, C5orf24, C6orf62, C9orf85, CA11, CA14,
CA3, CABIN1, CACNA1S, CACNA2D2, CACYBP, CADM1, CAGE1, CALCA, CALCOCO1, CALCOCO2, CALD1, CALM1, CALM2, CALM3, CALR, CALU, CAMK2G, CAMK2N1, CAMK2N2, CAMKK2, CAMKMT, CAMLG, CAMTA1, CAND1, CANT1,
CANX, CAP1, CAPN1, CAPN12, CAPN2, CAPN7, CAPNS1, CAPRIN1, CAPS2, CAPZA2, CAPZB, CARHSP1, CARM1, CARMIL2, CARMIL3, CARS1, CASC3, CASD1, CASK, CASP6, CASP8, CASP9, CAST, CASZ1, CATSPERZ,
CAV1, CAV2, CAVIN1, CAVIN3, CBLIF, CBR1, CBX1, CBX2, CBX3, CBX6, CBX7, CCAR1, CCDC102B, CCDC110, CCDC117, CCDC120, CCDC121, CCDC125, CCDC148, CCDC157, CCDC169-SOHLH2, CCDC18, CCDC186, CCDC198, CCDC25,
CCDC28B, CCDC62, CCDC71, CCDC73, CCDC8, CCDC83, CCDC85A, CCDC9, CCDC90B, CCDC92, CCER1, CCL11, CCL2, CCL7, CCN1, CCN2, CCN3, CCNB2, CCNC, CCND2, CCND3, CCNG1, CCNH, CCNI, CCNL1,
CCNP, CCNT2, CCNY, CCR5, CCS, CCT3, CCT5, CCT6A, CCT7, CCT8, CCZ1B, CD109, CD151, CD164, CD177, CD2, CD22, CD226, CD2BP2, CD33, CD40, CD44, CD46, CD47, CD52,
CD59, CD6, CD63, CD68, CD74, CD79A, CD79B, CD81, CD83, CD9, CD99, CDAN1, CDC123, CDC14B, CDC16, CDC40, CDC42, CDC42BPA, CDC42SE2, CDC50A, CDC50B, CDH11, CDH13, CDH2, CDH8,
CDHR3, CDIPT, CDK10, CDK11A, CDK12, CDK14, CDK2AP1, CDK2AP2, CDK4, CDK5, CDK5RAP2, CDK5RAP3, CDK8, CDKL3, CDKN1A, CDKN1B, CDNF, CDR1, CDRT15, CDRT4, CDY1B, CEACAM19, CEACAM5, CEACAM6, CEBPB,
CEBPD, CELF1, CELF2, CELF3, CELF4, CENPB, CENPBD1P, CENPH, CENPI, CENPK, CENPL, CENPP, CENPS-CORT, CEP104, CEP112, CEP128, CEP19, CEP20, CEP250, CEP290, CEP350, CEP57L1, CEP85L, CEPT1, CERKL,
CERS6, CES1, CES2, CETN2, CETN3, CFAP210, CFAP298, CFAP300, CFAP36, CFAP410, CFAP43, CFAP45, CFAP53, CFAP58, CFAP68, CFAP70, CFAP97D1, CFB, CFDP1, CFH, CGAS, CGGBP1, CHAC2, CHCHD3, CHCHD7,
CHCT1, CHD3, CHD4, CHD6, CHD8, CHEK1, CHI3L1, CHID1, CHLSN, CHMP1A, CHMP2B, CHMP4A, CHMP4B, CHMP5, CHMP7, CHN2, CHORDC1, CHP1, CHPF, CHPT1, CHRDL1, CHRM5, CHRNA3, CHRNB2, CHST15,
CHST2, CHST9, CHUK, CHURC1-FNTB, CIAO2A, CIAPIN1, CIC, CIDEB, CILK1, CIMIP2A, CIMIP2C, CIRBP, CIZ1, CKAP4, CKB, CKS2, CLASP2, CLASRP, CLCA1, CLCC1, CLCN3, CLCN7, CLDN1, CLDN5, CLEC18C,
CLEC1A, CLEC2B, CLEC3B, CLEC4E, CLEC4F, CLEC7A, CLGN, CLHC1, CLIC4, CLIC5, CLINT1, CLIP1, CLIP3, CLK1, CLK2, CLK3, CLN8, CLNK, CLNS1A, CLPP, CLPX, CLSPN, CLSTN1, CLTA, CLTC,
CLTRN, CLU, CLUH, CMAS, CMC2, CMC4, CMPK2, CMTR1, CMYA5, CNBP, CNDP2, CNGB3, CNIH4, CNOT1, CNOT2, CNOT7, CNOT8, CNOT9, CNP, CNPPD1, CNPY2, CNPY3, CNPY4, CNST, CNTN4,
CNTN6, CNTNAP1, CNTRL, COA4, COASY, COG1, COG6, COG8, COL10A1, COL11A2, COL16A1, COL18A1, COL1A2, COL24A1, COL27A1, COL28A1, COL3A1, COL4A2, COL5A3, COL6A1, COL6A2, COL6A3, COLGALT1, COMMD2, COMMD3,
COMMD4, COMMD8, COMP, COPA, COPB1, COPB2, COPRS, COPS5, COPS6, COPS8, COPS9, COPZ1, COQ2, COQ5, COQ8B, COQ9, COTL1, COX14, COX15, COX20, COX4I1, COX5A, COX5B, COX6A1, COX6B1,
COX6C, COX7A2, COX7A2L, COX7B, COX8A, COXFA4, CPAP, CPE, CPN2, CPSF2, CPSF7, CPT1A, CPT1B, CPTP, CRABP1, CRACDL, CRAT, CRBN, CRCP, CREB3L1, CREB3L2, CREB3L3, CREBL2, CREG1, CRELD2,
CRIP1, CRIPTO, CRISPLD2, CRMP1, CROCC, CROT, CRTAC1, CRTC3, CRY1, CRY2, CRYAB, CRYBG3, CRYGD, CRYL1, CS, CSDE1, CSE1L, CSF1, CSF1R, CSGALNACT1, CSGALNACT2, CSK, CSMD3, CSN2, CSNK1A1,
CSNK1E, CSNK1G2, CSNK2B, CSPP1, CSRNP1, CSRP1, CSRP2, CST3, CSTB, CSTF2, CSTF3, CSTPP1, CTBP1, CTBP2, CTDNEP1, CTDSP1, CTNNA3, CTNNB1, CTNNBL1, CTNND1, CTR9, CTRC, CTSA, CTSB, CTSC,
CTSD, CTSF, CTSH, CTSK, CTSL, CUBN, CUEDC2, CUL1, CUL4A, CUL5, CUTA, CUX1, CWC22, CWH43, CXADR, CXCL12, CXCL8, CXCR2, CYB561D1, CYB5A, CYB5B, CYB5R3, CYB5R5, CYBC1, CYCS,
CYFIP2, CYGB, CYLC1, CYP27A1, CYP2A13, CYP2A7, CYP2B6, CYP3A5, CYP4F12, CYP4F2, CYP51A1, CYRIB, CYSLTR1, CYSLTR2, CYSTM1, CYTH2, CYTIP, CZIB, DAB1, DAB2, DAG1, DALRD3, DAP3, DAPK1, DARS1,
DARS2, DAW1, DAZAP2, DBP, DCAF4L1, DCAF6, DCAF7, DCAF8, DCBLD1, DCDC2, DCK, DCLK3, DCLRE1C, DCN, DCP2, DCPH1, DCTN2, DCTN3, DCTN5, DCTPP1, DDB1, DDB2, DDHD1, DDIT3, DDIT4,
DDOST, DDR1, DDRGK1, DDX17, DDX18, DDX19B, DDX21, DDX24, DDX3X, DDX42, DDX46, DDX47, DDX49, DDX5, DDX53, DDX54, DDX55, DDX59, DDX6, DDX60L, DEGS1, DEK, DELE1, DENND2A, DENND2B,
DENND4B, DENND4C, DENND5A, DENR, DERA, DERL2, DES, DESI2, DEUP1, DFFA, DGAT2L6, DGCR6, DGKA, DGKB, DGKD, DGKE, DGKI, DGUOK, DHFR, DHFR2, DHRS1, DHRS3, DHRS4, DHRSX, DHX15,
DHX16, DHX29, DHX30, DHX32, DHX34, DHX36, DHX40, DHX9, DIAPH1, DICER1, DIRC1, DKC1, DKK3, DLAT, DLD, DLGAP1, DMC1, DMGDH, DMKN, DMP1, DMRT2, DMRTB1, DMTN, DMWD, DNAAF5,
DNAAF9, DNAH17, DNAH3, DNAH6, DNAI3, DNAJA1, DNAJB1, DNAJB12, DNAJB14, DNAJB4, DNAJB6, DNAJB9, DNAJC10, DNAJC2, DNAJC24, DNAJC4, DNAJC8, DNASE1, DNM1, DNM1L, DNMBP, DNTTIP1, DNTTIP2, DOCK1, DOCK11,
DOCK3, DOCK7, DOCK9, DOHH, DOK1, DOK5, DONSON, DPH1, DPH5, DPP10, DPP7, DPP9, DPY19L4, DPY30, DPYSL2, DPYSL3, DR1, DRAM2, DRC1, DRC2, DRC4, DRC8, DRG1, DRG2, DSEL,
DSN1, DSP, DSPP, DST, DSTN, DTD2, DTNBP1, DTX4, DUOX2, DUS2, DUS4L, DUSP1, DUSP11, DUSP14, DUSP22, DUSP26, DUSP3, DUT, DVL1, DXO, DYDC1, DYDC2, DYNC1H1, DYNC1I2, DYNC1LI1,
DYNC1LI2, DYNC2I2, DYNC2LI1, DYNLL1, DYNLRB1, DYNLT2, DYNLT3, DYRK3, DYSF, E7EML2, E7EQL1, EAF1, EAPP, EBAG9, ECE1, ECH1, ECHS1, ECM2, ECPAS, ECSIT, EDEM2, EDEM3, EDF1, EDIL3, EDRF1,
EEA1, EEF1B2, EEF1D, EEF2, EEIG1, EFCAB13, EFCAB14, EFCAB6, EFEMP1, EFHD2, EFNA1, EFNB1, EFTUD2, EGFL8, EGFLAM, EGR1, EGR3, EGR4, EHD1, EHD2, EHD4, EHHADH, EI24, EIF1, EIF1AX,
EIF1AY, EIF1B, EIF2AK1, EIF2AK3, EIF2AK4, EIF2B2, EIF2B5, EIF2S1, EIF2S2, EIF3A, EIF3B, EIF3CL, EIF3E, EIF3F, EIF3G, EIF3H, EIF3I, EIF3L, EIF3M, EIF4A1, EIF4A2, EIF4A3, EIF4B, EIF4E, EIF4E2,
EIF4EBP1, EIF4G1, EIF4G2, EIF4G3, EIF4H, EIF5, EIF5A, EIF5B, EIF6, ELAVL1, ELAVL3, ELMOD2, ELOB, ELOC, ELOF1, ELOVL4, ELP3, EMC2, EMC7, EMILIN2, EML2, EML4, EML6, EMP1, ENAH,
ENC1, ENGASE, ENO1, ENOPH1, ENOSF1, ENPP2, ENPP4, ENSA, ENTPD3, ENTR1, ENTREP3, ENY2, EOGT, EOLA1, EOMES, EP300, EPAS1, EPB41L2, EPB41L3, EPB41L5, EPHB3, EPHB4, EPHX1, EPM2AIP1, EPRS1,
EPS15, ERAP1, ERC2, ERCC1, ERF, ERG28, ERGIC1, ERGIC3, ERH, ERI1, ERLEC1, ERP29, ERP44, ERV3-1, ESCO2, ESD, ESF1, ESPN, ESRRA, ESYT2, ETFA, ETFB, ETS2, ETV3, ETV7,
EVA1A, EVI2A, EVI2B, EVPL, EWSR1, EXOC3L2, EXOC4, EXOC6B, EXOG, EXOSC3, EXOSC7, EXOSC9, EZH1, F11R, F2RL1, F2RL2, F3, F5H5A5, F5H898, F8, F8A1, F8A2, F8VRJ9, FAAP20, FABP2,
FABP5, FADS1, FADS2, FAF2, FAH, FAHD2B, FAIM, FAM107A, FAM111A, FAM111B, FAM120A, FAM133A, FAM138C, FAM153A, FAM153B, FAM156A, FAM162B, FAM168A, FAM171A1, FAM174A, FAM174C, FAM184A, FAM186A, FAM193B, FAM20B,
FAM222B, FAM229B, FAM32A, FAM3C, FAM3D, FAM50A, FAM53B, FAM81B, FAM89B, FAM8A1, FANCF, FANCL, FANK1, FAR2, FARSB, FASN, FASTK, FASTKD1, FAT1, FAT4, FAU, FBH1, FBRS, FBXL12, FBXL2,
FBXL3, FBXL7, FBXO16, FBXO34, FBXO41, FBXO5, FBXO7, FBXO8, FBXO9, FBXW11, FBXW8, FBXW9, FCF1, FCGBP, FCGRT, FDFT1, FDX1, FEM1C, FERD3L, FEZ1, FEZ2, FGD1, FGF13, FGF21, FGFR1,
FH, FHIT, FHL1, FIG4, FIP1L1, FKBP15, FKBP1A, FKBP1C, FKBP2, FKBP3, FKBP4, FKBP8, FKTN, FLG, FLII, FLNA, FLNB, FLOT2, FLRT1, FLYWCH2, FMN1, FMOD, FMR1, FN1, FNBP1,
FNBP1L, FNDC3A, FNTA, FOLR1, FOLR2, FOLR3, FOS, FOXA3, FOXC1, FOXH1, FOXJ1, FOXJ2, FOXN3, FOXO1, FOXO4, FOXP1, FPGS, FRA10AC1, FRG1, FRMD5, FRMD8, FRY, FSCB, FSCN1, FSD1L,
FSTL1, FSTL5, FTH1, FTO, FTSJ1, FUBP1, FUBP3, FUNDC1, FURIN, FUS, FUT3, FUT7, FUT8, FUZ, FXN, FXR2, FXYD3, FYB1, FYN, FYRD1, FZD10, FZD3, FZD6, G0S2, G3BP1,
G3BP2, G6PC1, G6PC3, GAB3, GAB4, GABARAP, GABARAPL2, GABARAPL3, GABPB2, GABRR2, GADD45A, GADD45B, GADD45GIP1, GAK, GALNT11, GALNT2, GALNTL5, GALNTL6, GANAB, GAPVD1, GAR1, GAREM2, GARS1, GART, GAS1,
GAS2, GAS7, GATA2, GATAD2B, GATM, GBP4, GBP7, GCA, GCN1, GCOM1, GCSH, GDE1, GDF11, GDI1, GDI2, GDPD1, GDPD2, GEM, GEMIN2, GEMIN5, GET1, GET4, GFAP, GFER, GFOD1,
GGA1, GGACT, GGCT, GGPS1, GH2, GHITM, GIGYF2, GIMAP7, GINM1, GINS2, GIPC1, GIT1, GJA1, GK2, GKAP1, GLDN, GLG1, GLI3, GLMP, GLO1, GLOD4, GLP1R, GLRA3, GLRX, GLRX2,
GLRX5, GLS2, GLT8D1, GLUD2, GLUL, GMFB, GMNN, GMPS, GNA14, GNAI2, GNAQ, GNAS, GNB1, GNG4, GNG5, GNG5B, GNGT1, GNL1, GNL2, GNL3, GNPAT, GNPDA1, GNPTAB, GNPTG, GOLGA3,
GOLGA7, GOLGA8A, GOLM2, GOLPH3, GOLT1B, GON7, GORASP2, GOSR1, GOT1, GOT2, GP1BA, GP1BB, GP6, GPAT4, GPATCH4, GPBP1, GPBP1L1, GPC5, GPM6A, GPM6B, GPN3, GPR107, GPR135, GPR153, GPR183,
GPR22, GPR27, GPR3, GPR37, GPR85, GPS1, GPX3, GPX4, GRAMD2A, GRB2, GRB7, GRHPR, GRIA1, GRIK1, GRINA, GRIPAP1, GRK6, GRM4, GRN, GRPEL2, GRTP1, GSE1, GSK3A, GSN, GSS,
GSTA4, GSTK1, GSTM3, GSTP1, GSTZ1, GTF2A2, GTF2E2, GTF2F1, GTF2F2, GTF2H2, GTF2H2C, GTF2H5, GTF2I, GTF3C1, GTF3C2, GTF3C4, GTPBP4, GTPBP8, GTSF1L, GUCA2A, GUCY1A1, GUCY1B1, GUK1, GULP1, GUSB,
GYPC, H1-0, H1-8, H2AC11, H2AC17, H2AC21, H2AC25, H2AZ1, H2AZ2, H2BC21, H2BC26, H2BW2, H3-3A, H3-3B, H3-5, H3BLX2, H4C3, H4C9, H6PD, HACD2, HACE1, HADH, HADHA, HADHB, HAGH,
HAGHL, HAMP, HAT1, HAUS5, HAUS6, HAX1, HBE1, HBG2, HCFC1R1, HCLS1, HDAC1, HDAC2, HDAC3, HDAC6, HDAC7, HDAC8, HDAC9, HDGFL1, HDHD5, HDLBP, HDX, HEATR5A, HECA, HECTD1, HECTD3,
HEG1, HELQ, HEMGN, HERC3, HERC4, HERPUD1, HERPUD2, HES1, HEXB, HEXIM1, HEY1, HGSNAT, HHLA2, HIF1A, HIF3A, HIGD1A, HIKESHI, HILPDA, HINT1, HIP1R, HIPK1, HIPK2, HIVEP2, HK1, HLA-DMB,
HLA-DPB1, HLA-DQB1, HLA-DRA, HLA-E, HLA-F, HLCS, HLTF, HMBOX1, HMG20A, HMGA1, HMGCL, HMGCS1, HMGN1, HMGN3, HMGN4, HMGN5, HMOX2, HMX1, HMX3, HNF1B, HNRNPA0, HNRNPA1, HNRNPA2B1, HNRNPA3, HNRNPAB,
HNRNPC, HNRNPD, HNRNPDL, HNRNPH1, HNRNPH2, HNRNPH3, HNRNPK, HNRNPL, HNRNPM, HNRNPR, HNRNPUL1, HNRNPUL2, HOPX, HORMAD1, HOXB-AS3, HOXB3, HOXC11, HOXC13, HOXC4, HOXC6, HOXC8, HP, HP1BP3, HPCAL1, HPCAL4,
HPN, HPS6, HRAS, HRNR, HS3ST2, HS6ST2, HSBP1, HSD17B12, HSD17B4, HSF2, HSF4, HSP90AA1, HSP90AB1, HSP90B1, HSPA12A, HSPA12B, HSPA13, HSPA1A, HSPA1B, HSPA2, HSPA4, HSPA5, HSPA9, HSPB6, HSPB8,
HSPBP1, HSPD1, HSPE1, HSPH1, HTATIP2, HTATSF1, HTR6, HTT, HUWE1, I3L0F6, IARS1, IARS2, IBA57, IBSP, IBTK, ICE1, ID1, ID2, ID4, IDH1, IDH3B, IDI2, IER2, IER3IP1, IER5,
IFFO1, IFI16, IFI30, IFI35, IFI6, IFITM1, IFNAR2, IFNGR1, IFNGR2, IFNK, IFRD1, IFT57, IFT80, IFT81, IGBP1, IGF2, IGFBP4, IGFBP5, IGFBP6, IGFBP7, IGSF5, IGSF9, IK, IKZF1, IL12B,
IL17RA, IL17RE, IL18, IL18BP, IL1R1, IL1RAP, IL1RAPL2, IL22RA2, IL36RN, IL3RA, IL6ST, IL7, ILF3, ILK, ILRUN, IMMP2L, IMP3, IMP4, IMPA1, INF2, INO80B, INO80D, INPP5E, INPP5F, INSIG1,
INSR, INTS10, INTS3, INVS, IP6K1, IPO13, IPO4, IPO7, IQCC, IQCK, IQGAP1, IQGAP2, IQGAP3, IQSEC1, IQSEC2, IRAK1, IRAK1BP1, IRF2BP1, IRF3, IRGQ, IRX3, ISCU, ISG15, ISG20L2, ISL2,
ISOC1, IST1, ISY1, ITGA1, ITGA5, ITGA7, ITGA9, ITGAE, ITGAL, ITGAV, ITGB1, ITGB1BP1, ITGB4, ITIH2, ITIH5, ITM2A, ITM2B, ITM2C, ITPA, ITPK1, ITPRID2, ITPRIP, ITSN1, IVNS1ABP, JADE1,
JAG1, JAM2, JCAD, JCHAIN, JMJD1C, JPT1, JPT2, JSRP1, JTB, JUN, JUNB, JUND, JUP, KANK3, KANSL1L, KARS1, KAT2A, KAT6A, KAT8, KATNIP, KAZN, KCNA6, KCNAB2, KCNG4, KCNH3,
KCNH6, KCNJ13, KCNJ15, KCNJ3, KCNK1, KCNK5, KCNN4, KCNS1, KCNT2, KCTD1, KCTD12, KCTD3, KCTD7, KCTD9, KDELR2, KDM1B, KDM2A, KDM3A, KDM4A, KDM4B, KDM5C, KEAP1, KGD4, KHDRBS1, KHDRBS2,
KHDRBS3, KHSRP, KIAA0319L, KIAA0930, KIAA1143, KIAA1586, KIAA1958, KIDINS220, KIF13A, KIF13B, KIF1A, KIF1B, KIF1C, KIF20B, KIF21A, KIF23, KIF27, KIF3B, KIF5B, KIF5C, KIFBP, KIFC3, KIRREL2, KL, KLC1,
KLF10, KLF14, KLF16, KLF2, KLF4, KLF5, KLF7, KLF9, KLHDC3, KLHL23, KLHL38, KLHL9, KLK1, KLK9, KLRC2, KLRK1, KM-PA-2, KMT2E, KMT5C, KPNA2, KPNA3, KPNA6, KPNB1, KRAS, KRIT1,
KRR1, KRT17, KRT31, KRT8, KRT8P11, KRTAP1-3, KRTAP3-2, KRTAP4-2, KTN1, KYAT3, KYNU, L1CAM, L2HGDH, LACTB, LAMA1, LAMA2, LAMA5, LAMB4, LAMC2, LAMP1, LAMP2, LAMTOR1, LAMTOR3, LAMTOR5, LANCL1,
LAP3, LAPTM4A, LAPTM4B, LAPTM5, LARP1, LARP1B, LARP4, LARP7, LARS1, LAS1L, LASP1, LAT2, LATS1, LBX2, LCLAT1, LCMT1, LCN2, LCN8, LCP2, LDB2, LDB3, LDHA, LDOC1, LEMD2, LEMD3,
LENG1, LENG8, LEPR, LEPROT, LGALS1, LGALS3, LGALS3BP, LGALS8, LHFPL2, LHFPL6, LHX8, LIF, LILRA4, LIME1, LIMS1, LIMS2, LIMS4, LIN28B, LIN54, LIN7C, LIPA, LIPE, LIPI, LIPJ, LIPM,
LITAF, LLPH, LMAN1, LMAN1L, LMAN2L, LMBR1L, LMBRD1, LMNA, LMNTD1, LMO2, LMO3, LMO4, LMOD3, LMTK1, LMTK3, LOC100132247, LOC100288332, LOC728741, LONP1, LONP2, LPAR1, LPIN2, LPL, LRCH4, LRIG1,
LRP1, LRP10, LRP11, LRP5L, LRP6, LRP8, LRPPRC, LRR1, LRRC17, LRRC2, LRRC37A2, LRRC37A3, LRRC39, LRRC41, LRRC4C, LRRC58, LRRC59, LRRC61, LRRC7, LRRC8A, LRRC8D, LRRCC1, LRRFIP1, LRRIQ1, LRRIQ3,
LRRK2, LRRTM4, LRSAM1, LSAMP, LSG1, LSM1, LSM12, LSM3, LSM5, LSM6, LSM7, LSMEM2, LSP1, LTAP1, LTBP2, LTBR, LUC7L2, LUC7L3, LUM, LUZP1, LVRN, LYL1, LYPLA1, LYRM1, LYSMD1,
LYSMD4, LZIC, LZTR1, LZTS3, MAB21L4, MACF1, MACROH2A1, MACROH2A2, MAD2L1, MAEA, MAFF, MAGEA2, MAGEB2, MAGED1, MAGED2, MAGEH1, MAGI3, MAGOH, MAN1A1, MAN2A2, MAN2B2, MANF, MAOA, MAP10, MAP1A,
MAP1B, MAP1LC3B, MAP1LC3B2, MAP1LC3C, MAP1S, MAP2K2, MAP2K3, MAP2K5, MAP2K6, MAP3K1, MAP3K11, MAP3K12, MAP3K8, MAP4, MAP4K5, MAP7D1, MAP9, MAPK12, MAPK1IP1L, MAPK6, MAPK8IP1, MAPK8IP2, MAPKAPK2, MAPKAPK3, MAPKBP1,
MAPRE1, MAPRE2, MARCHF4, MARCHF6, MARCKS, MARK3, MARK4, MARS1, MARVELD3, MAST2, MAT2A, MAT2B, MATCAP2, MATN2, MATR3, MAX, MB, MBD1, MBD3, MBD4, MBIP, MBNL2, MBOAT2, MBOAT7, MBP,
MBTPS1, MCAM, MCC, MCCC1, MCCD1, MCF2, MCL1, MCTP1, MDH1, MDH2, MDM2, MDM4, ME1, MEA1, MEAF6, MED10, MED13, MED13L, MED15, MED23, MED29, MED4, MED7, MEF2D, MEGF9,
MEPCE, MEST, METAP1, METAP2, METTL14, METTL15, METTL16, METTL21A, METTL26, METTL2A, METTL3, METTL5, METTL9, MEX3C, MFAP1, MFAP5, MFGE8, MFN2, MFRP, MFSD2A, MFSD6, MGAT1, MGAT4B, MGAT4C, MGLL,
MGP, MGST1, MGST2, MGST3, MIA2, MIB1, MICB, MICOS13, MICU1, MID1, MID1IP1, MIDN, MIF, MIIP, MIMS2, MINDY2, MINDY3, MIPOL1, MIR9-1HG, MIS18BP1, MISO1, MISP, MITF, MKNK1, MKNK2,
MKRN1, MKRN2, MLEC, MLF2, MLH1, MLX, MLXIPL, MMADHC, MMGT1, MMP14, MMP19, MMP2, MMP24, MMP25, MMRN1, MMS19, MMUT, MND1, MNDA, MNMIP1, MNT, MOAP1, MOB1A, MOB3B, MOB4,
MOBP, MOGAT3, MON1A, MON2, MORC2, MORF4L1, MORF4L2, MOSPD3, MPC1, MPC2, MPHOSPH10, MPHOSPH6, MPP1, MPP3, MPPED1, MPV17, MPV17L2, MPZ, MR1, MRC2, MRE11, MRFAP1, MRFAP1L1, MRM2, MROH2B
